GO term: response to magnetism
Species: Arabidopsis thaliana
Database: Gene Ontology annotations
Description: Any process that results in a change in state or activity of a cell or an organism (in terms of movement, secretion, enzyme production, gene expression, etc.) as a result of a magnetic stimulus.
Identifier: GO:0071000
Synonyms: response to magnetic stimulus
Parent terms: is a response to abiotic stimulus
Aspect: biological process
Evidence codes: IDA direct assay; IMP mutant phenotype

Genes annotated directly (1):
- CRY1 (cryptochrome 1): involved in, IDA PMID:22421133; IMP PMID:26095447
